# PC-14

Organism: Homo sapiens
Source: Enrichr library DepMap CRISPR GeneDependency CellLines 2023
Set type: genes whose CRISPR knockout reduces the fitness of a cancer cell line
Resource: https://depmap.org/

Genes (422):
TXNDC9, ICE2, ASH2L, TKT, RPL7L1, KEAP1, GNB2, MRPL12, SLC7A1, HEMK2, ACTR1B, CCS, KDM4A, MTHFD1, MBTD1, FKBPL, FUBP1, RGP1, VEZF1, ARID2, PIK3CA, VPS54, METTL1, UBIAD1, TRNAU1AP,
NCOA4, ENO1, PC, SAMD4B, WDR26, BRD7, UNC5B, CYC1, LAMTOR4, UQCRB, CEPT1, RBSN, EARS2, LGALS9, HIKESHI, ARHGAP11A, PDCL3, DET1, ATP5PF, UQCRQ, PRKRIP1, NDUFA2, CEP85, LCE1B, VPS26A,
CACYBP, TNS3, TIMM17A, RAB6A, GMNN, WDR4, DHODH, SEC31A, ACOX1, VEZT, DPH1, MRPS27, SLC39A10, ALAD, EEF1A1, RBP3, YEATS2, PGM3, COA7, PDCD5, GPRIN2, PGP, EHMT2, CYB5R3, CNOT2,
MAFF, PEX6, ARPC2, WWTR1, ARMC5, TMEM127, ADAM11, ASB3, ADSS2, ERCC6L, GATA3, BRAT1, KDM8, ZNF217, PPCDC, TSGA10IP, CCDC12, MRPL58, SLTM, C1D, FLII, EIF5B, MRPL9, RELA, ANTXRL,
FARS2, MTR, ISYNA1, GET4, EMC4, MYBL2, FLOT2, RBM12, CHD8, EGFR, STX4, DPH6, UNC50, QRSL1, DHX29, SOX10, DICER1, ZNF417, TAF6L, UAP1, SDHA, FCGR1A, TPK1, SSBP3, DHX35,
MIOS, LEMD2, ILK, PRPF39, RPS10, C9orf78, DCPS, COX6C, CWC25, WARS2, TEAD3, RPL13A, GLRX5, LENG8, CCDC106, BACH1, SAP130, RPL35A, SMG1, FURIN, NDUFB4, VCL, HSD17B4, LRRC37A2, TECR,
PLA2G12B, PTBP1, UMPS, UBE2H, COG2, MARK2, ATIC, SLMAP, H2AC7, TRMT61A, RBM10, IMPDH2, WAPL, CMC1, TAFAZZIN, SMS, THOC6, PEX10, NDUFA13, GCSH, KATNB1, COG7, IGLON5, LIAS, C18ORF21,
ANKRD49, LAGE3, RRN3, GART, LCE2C, NSUN4, ARID4B, GOT2, UBE2G2, MPI, PPCS, STRIP1, CPOX, REV3L, FIS1, UBE2F, CKS2, WDR70, RAB10, GNA13, KRTAP21-1, CUL2, DARS2, FBXO11, HNRNPA1L2,
ADAT3, SLC38A2, PKN2, CASC3, ZDHHC5, AQP7, TBC1D28, SPTSSA, ZSWIM8, RPL23A, SREBF1, SMARCC1, RIC8A, SLC25A5, TPRKB, DNAL4, XPR1, ADRM1, EAF1, LARS2, NEUROG3, SHC1, EFR3A, VPS16, ZC3H3,
ZNF236, UBAP2L, GPAT2, SLC25A19, COG6, SMARCA4, RAB7A, BLTP2, DDX1, DLG5, IPPK, MAEA, RABIF, MGAT1, UGP2, RPSA, RPL15, HMBS, UQCC3, TRAPPC13, ZFAND5, SOWAHC, STK40, RPL36A, SLC3A2,
COASY, C1QTNF4, NAA35, CERS2, SNRPD3, MRE11, SLC25A26, INTS4, AMY2A, BRMS1, VPS29, NRDC, RPIA, PEDS1, UXS1, HSD17B10, NDUFB1, XRCC2, LLPH, UBA6, NSMCE2, RHOA, RTRAF, VPS45, SNRNP48,
GLMN, AHCYL1, CAMLG, MMACHC, ACSL3, HNRNPF, JMJD6, FLOT1, GRHL2, RPL21, CAD, LENG1, H3-4, VTI1B, SUMO2, LARP1, COA5, POM121, BIRC6, ALX3, SLC33A1, UTP14A, ABHD17A, DCAF15, DUSP13B,
NDUFV1, AIFM1, DPH2, GFM1, OTUB1, HUS1, ADAT2, ZFX, TOR2A, RFK, SPRR1B, CITED4, SPAG5, MRPL28, PPOX, MARCHF5, PEX1, IDH3A, RPRD2, DDA1, COA6, SPRING1, TACC3, TSEN34, STXBP3,
TSC22D2, SLC25A38, GOLGA8N, OR1E2, ORC3, GTF3C6, SLC7A5, PNKP, POLR3D, SLC4A7, COP1, UBE2V1, TUBB4B, UBE2S, SYNPO2L, MED7, EMC1, NUTM2A, YME1L1, NAMPT, COX5B, INTS15, EIF5AL1, AARS2, UQCR10,
TLN1, NDUFA8, WASHC2C, COX6B1, GET1, FPGS, LST1, CCDC144A, ARHGEF7, MCMBP, SDHB, ACSL4, COMTD1, RNASEK, TMEM41B, PRDM10, TNPO1, MBTPS2, SDHAF2, PTK2, CPAMD8, SEC23B, RPL6, DNLZ, TAF1D,
OR4C46, UNC45A, TRAF2, PDCL, DNAJB12, BCS1L, ALDOC, PFAS, XAGE3, SOCS5, DCUN1D1, ANXA8L1, MIX23, SENP8, CYB5A, EXOC8, NUP35, GCN1, SNRPA, UQCC1, CXXC1, USE1, TMEM167A, FERMT2, LCE1F,
RRAGC, TSLIG3B, TEAD1, PRCC, RPRD1B, CTDNEP1, WDR36, TGIF1, ALAS1, RNF168, ZNF91, KRT8, ZNF468, DLST, MYO10, ATXN10, PEX26, RPS2, DUXA, ZNF143, EMC2, FAF2
